CP0
Caenorhabditis elegans, WormBase anatomy annotations

Male specific cell in ventral cord, not reconstructed

Identifier: WBbt:0004903
Parent terms: is a CP neuron

Genes expressed here (2):
- pag-3 (Zinc finger protein GFI1 homolog pag-3): WBPaper00005229
- tph-1 (Biopterin-dependent aromatic amino acid hydroxylase family profile domain-containing protein): WBPaper00060815
